Organism: Homo sapiens
Source: Probes & Drugs

Targets (6):
- MAPK1 (mitogen-activated protein kinase 1): biochemical pActivity 4.4
- MAPT (microtubule associated protein tau): biochemical pActivity 4.5
- ALDH1A1 (aldehyde dehydrogenase 1 family member A1): biochemical pActivity 4.85
- HCRTR1 (hypocretin receptor 1): cellular pActivity 6.09
- RORC (RAR related orphan receptor C): biochemical pActivity 4.62
- FBXO3 (F-box protein 3): biochemical pActivity 4.85

Compound: WAY-297267
